# renin-angiotensin regulation of aldosterone production

Organism: Rattus norvegicus
Source: Gene Ontology annotations
Aspect: biological process
Evidence codes: IDA direct assay; IMP mutant phenotype; ISO sequence orthology

The process in which an increase in active angiotensin stimulates the adrenal cortices to secrete aldosterone.

Genes annotated directly (4):
- Agt (angiotensinogen): acts upstream of or within, ISO | involved in, IDA PMID:21318332
- Agtr1a (angiotensin II receptor, type 1a): acts upstream of or within, ISO | involved in, IMP PMID:21318332
- Agtr2 (angiotensin II receptor, type 2): involved in, IMP PMID:21318332
- Ren (renin): acts upstream of or within, ISO

Identifier: GO:0002018
Parent terms: is a renal system process involved in regulation of systemic arterial blood pressure; is a regulation of aldosterone secretion; part of regulation of blood volume by renin-angiotensin
